# TG(18:1(9Z)/22:1(13Z)/20:4(8Z,11Z,14Z,17Z))

Organism: Homo sapiens
Source: Harmonizome dataset HMDB Metabolites of Enzymes
Set type: metabolite
Association: protein-metabolite associations by manual literature curation
Measurement: association by literature curation

Genes (34):
- APOA1 (apolipoprotein A1)
- APOA4 (apolipoprotein A4)
- APOA5 (apolipoprotein A5)
- APOB (apolipoprotein B)
- APOC3 (apolipoprotein C3)
- APOE (apolipoprotein E)
- CD36 (CD36 molecule (CD36 blood group))
- CEL (carboxyl ester lipase)
- CES1 (carboxylesterase 1)
- CETP (cholesteryl ester transfer protein)
- CPT1A (carnitine palmitoyltransferase 1A)
- CPT1B (carnitine palmitoyltransferase 1B)
- CPT2 (carnitine palmitoyltransferase 2)
- DGAT1 (diacylglycerol O-acyltransferase 1)
- DGAT2 (diacylglycerol O-acyltransferase 2)
- LIPA (lipase A, lysosomal acid type)
- LIPC (lipase C, hepatic type)
- LIPE (lipase E, hormone sensitive type)
- LIPF (lipase F, gastric type)
- LIPG (lipase G, endothelial type)
- LPL (lipoprotein lipase)
- MGLL (monoglyceride lipase)
- MOGAT1 (monoacylglycerol O-acyltransferase 1)
- MOGAT2 (monoacylglycerol O-acyltransferase 2)
- MOGAT3 (monoacylglycerol O-acyltransferase 3)
- MTTP (microsomal triglyceride transfer protein)
- P4HB (prolyl 4-hydroxylase subunit beta)
- PLB1 (phospholipase B1)
- PNLIP (pancreatic lipase)
- PNLIPRP1 (pancreatic lipase related protein 1)
- PNLIPRP2 (pancreatic lipase related protein 2 (gene/pseudogene))
- PNPLA3 (patatin like domain 3, 1-acylglycerol-3-phosphate O-acyltransferase)
- PNPLA4 (patatin like domain 4, phospholipase and triacylglycerol lipase)
- SLC27A1 (solute carrier family 27 member 1)

Link: http://www.hmdb.ca/metabolites/HMDB49976
